Set: camptodactyly of toe
Species: Homo sapiens
Database: Harmonizome dataset HPO Gene-Disease Associations
Description: Camptodactyly is a painless flexion contracture of the proximal interphalangeal (PIP) joint that is usually gradually progressive. This term refers to camptodactyly of one or more toes. (Human Phenotype Ontology, HP_0001836)
Link: http://compbio.charite.de/hpoweb/showterm?id=HP:0001836
Set type: phenotype
Association: gene-phenotype associations by mapping disease genes to disease phenotypes
Measurement: association by data aggregation

Genes (23):
- BCOR (BCL6 corepressor)
- CAV1 (caveolin 1)
- CCN2 (cellular communication network factor 2)
- CCR6 (C-C motif chemokine receptor 6)
- CHRNG (cholinergic receptor nicotinic gamma subunit)
- FBN1 (fibrillin 1)
- FGFR3 (fibroblast growth factor receptor 3)
- FLNA (filamin A)
- GLI3 (GLI family zinc finger 3)
- HLA-DRB1 (major histocompatibility complex, class II, DR beta 1)
- IRF5 (interferon regulatory factor 5)
- KIAA0319L (KIAA0319 like)
- LIFR (LIF receptor subunit alpha)
- MMP2 (matrix metallopeptidase 2)
- PEX7 (peroxisomal biogenesis factor 7)
- PHF6 (PHD finger protein 6)
- PHYH (phytanoyl-CoA 2-hydroxylase)
- PIEZO2 (piezo type mechanosensitive ion channel component 2)
- SALL1 (spalt like transcription factor 1)
- SCARF2 (scavenger receptor class F member 2)
- SKI (SKI proto-oncogene)
- TBX2 (T-box transcription factor 2)
- TBX4 (T-box transcription factor 4)
